Organism: Mus musculus
Source: Gene Ontology annotations
Aspect: biological process
Evidence codes: IBA biological aspect of ancestor; IEA electronic annotation; IMP mutant phenotype; ISO sequence orthology; ISS sequence or structural similarity

Genes annotated directly (8):
- Shisa5 (shisa family member 5): involved in, IEA; ISO
- Yipf5 (Yip1 domain family, member 5): acts upstream of or within, IMP PMID:11489904 | involved in, ISS; IBA; IEA; ISO
- Scfd1 (Sec1 family domain containing 1): involved in, ISO
- Use1 (unconventional SNARE in the ER 1 homolog (S. cerevisiae)): acts upstream of or within, IMP (regulates endoplasmic reticulum to Golgi vesicle-mediated transport) PMID:19188447
- Lrrk2 (leucine-rich repeat kinase 2): involved in, IMP PMID:25201882
- Rint1 (RAD50 interactor 1): involved in, IEA; ISO
- Gas1 (growth arrest specific 1): involved in, ISS; IBA; IEA; ISO
- Rnf139 (ring finger protein 139): involved in, ISO

Further genes annotated to more specific terms (5):
Stx18 Tbc1d20 Arf1 Sorl1 Pgap1

GO term: regulation of ER to Golgi vesicle-mediated transport
Any process that modulates the rate, frequency, or extent of ER to Golgi vesicle-mediated transport, the directed movement of substances from the endoplasmic reticulum (ER) to the Golgi, mediated by COP II vesicles. Small COP II coated vesicles form from the ER and then fuse directly with the cis-Golgi. Larger structures are transported along microtubules to the cis-Golgi.
Identifier: GO:0060628
Parent terms: is a regulation of intracellular transport; is a regulation of vesicle-mediated transport
Regulates: regulates endoplasmic reticulum to Golgi vesicle-mediated transport
Child terms with annotated genes: positive regulation of ER to Golgi vesicle-mediated transport (5)
